non-motile cilium membrane
Rattus norvegicus, Gene Ontology annotations

The portion of the plasma membrane surrounding a non-motile cilium.

Identifier: GO:0098804
Parent terms: is a ciliary membrane; part of non-motile cilium
Aspect: cellular component
Evidence codes: IDA direct assay; IEA electronic annotation; ISO sequence orthology; ISS sequence or structural similarity

Genes annotated directly (9):
- Adcy3 (adenylate cyclase 3): is active in, ISS; ISO
- Cnga2 (cyclic nucleotide gated channel subunit alpha 2): located in, IDA PMID:10377344; ISS; ISO
- Cnga4 (cyclic nucleotide gated channel subunit alpha 4): located in, IDA PMID:10377344; ISS; IEA; ISO
- Cngb1 (cyclic nucleotide gated channel subunit beta 1): located in, ISS; IEA; ISO
- Gpr161 (G protein-coupled receptor 161): is active in, IEA; ISO | located in, IEA
- Grk2 (G protein-coupled receptor kinase 2): is active in, ISO
- Mc4r (melanocortin 4 receptor): is active in, ISS; ISO
- Ptch1 (patched 1): is active in, ISO
- Smo (smoothened, frizzled class receptor): is active in, ISS; ISO | located in, ISO
